long-chain fatty acid import into cell
Xenopus tropicalis, Gene Ontology annotations

The directed movement of a long-chain fatty acid from outside of a cell into a cell. This may occur via transport across the plasma membrane or via endocytosis. A long-chain fatty acid has an aliphatic tail containing 13 to 22 carbons.

Identifier: GO:0044539
Synonyms: long-chain fatty acid uptake
Parent terms: is a long-chain fatty acid transport; is a import into cell; is a lipid import into cell
Aspect: biological process
Evidence codes: IBA biological aspect of ancestor

Genes annotated directly: involved in, IBA (6):
cd36, cd36l, slc27a2, slc27a3, slc27a4, slc27a6
